Organism: Homo sapiens
Source: Rat Genome Database disease ontology annotations
Evidence codes: IAGP association of genotype and phenotype

Genes annotated directly (2):
- LRP6 (LDL receptor related protein 6): IAGP from ClinVar; IAGP from OMIM; IAGP from ClinVar PMID:23033978; 3 more
- UBAP1L (ubiquitin associated protein 1 like): IAGP from ClinVar PMID:25741868

Disease: Selective Tooth Agenesis 7
Identifier: DOID:9008283
Synonyms: STHAG7
Parent terms: is a tooth agenesis
